Organism: Mus musculus
Source: MSigDB 2026.2.Mm, GO molecular function

Members (14):
- Agr2 (anterior gradient 2)
- Agr3 (anterior gradient 3)
- Agrn (agrin)
- Clasp1 (CLIP associating protein 1)
- Clasp2 (CLIP associating protein 2)
- Dag1 (dystroglycan 1)
- Dmd (dystrophin, muscular dystrophy)
- Fkrp (fukutin related protein)
- Hspg2 (perlecan (heparan sulfate proteoglycan 2))
- Large2 (LARGE xylosyl- and glucuronyltransferase 2)
- Map2 (microtubule-associated protein 2)
- Plec (plectin)
- Snta1 (syntrophin, acidic 1)
- Vcl (vinculin)

Gene set: GOMF_DYSTROGLYCAN_BINDING
dystroglycan binding
Exact source: GO:0002162
